Organism: Homo sapiens
Source: ChEA3, ARCHS4 co-expression library
Content: the 300 genes whose expression follows the factor's most closely across public RNA-seq samples

Co-expressed genes (300):
UPF1, BEX4, DNM2, KPNB1, HNRNPUL1, MYH9, PRRC2A, ACIN1, TLN1, HNRNPL, GSTA4, U2AF2, SRRM2, SUPT6H, KMT2D, NACC1, UBR4, INCENP, GATAD2A, EIF4G1, IGF2R, MLLT11, YWHAQ, SKP1, KDM5C,
SP1, HDGF, MYO9B, INPPL1, GABARAPL2, DAZAP1, ACTN4, TRIM25, PPP6R1, GCN1, PBX2, DHPS, MINK1, IQGAP1, PLCB3, PCNX3, BEX2, ZNF627, GABARAP, SPAG16, TRRAP, LMNB1, SRP9, FBRS, RCC2,
SKI, TUBA1A, FLNA, ERF, BAG6, ATAT1, STRN4, LMNB2, REXO1, PYURF, SEC16A, NBDY, FAM120A, CIC, GET1, NUFIP2, ZC3H7B, SYMPK, PRKCSH, EID1, NOP9, LRRC59, TRIM28, MGAT4B, LASP1,
BLTP2, HNRNPUL2-BSCL2, TCF20, SCG3, GANAB, PFN2, INTS1, HCFC1, RRBP1, FXYD6, SNRPN, UGGT1, SBNO2, PAIP2, MOGS, NREP, PIEZO1, ZNF598, KDM2A, CRMP1, RAD23B, HUWE1, PICALM, ATP6V1G1, BEX1,
NPLOC4, NCAPD2, NCOR2, ZDHHC5, TRIP12, TAOK2, LENG8, TRAF7, CARM1, CDC42BPB, ACTR10, TNRC18, ELF4, SCAMP1, ESD, KMT2B, YBX1, MTLN, ZBTB7B, WDR1, B4GALT5, ANAPC13, CLUH, WDR83OS, CAPN15,
EEF2, PKIA, ATXN2L, IPO7, LAMTOR5, BLCAP, SCRIB, KHNYN, ATXN7L3, ATP6V1D, SSBP2, CHD4, SLC6A6, PHRF1, GNB1, AP3D1, LARP1, POM121, BCL9L, COA3, TCEAL1, TMEM14A, DOT1L, SBF1, SEPTIN9,
ARF3, MAGED4B, NOTCH2, VASP, ITPR3, SRCAP, DYNLT1, RAB35, DCTN3, MAGEH1, DCLRE1CP1, SH3BP5L, ARHGEF11, GNG2, DIAPH1, FUS, EMC4, MYO1E, KIFC1, MARK2, PRR12, SMCR8, GLYR1, ANKRD52, CAD,
ERGIC1, INF2, DNAJC5, TSPAN3, EIF3B, SCAF1, HNRNPU, OGFR, ATXN10, GPR107, WNK1, CHMP4B, PRKDC, COX14, EPN1, ARHGEF2, DPYSL2, SEC11C, PAFAH1B3, SNRNP70, RAPGEF1, HIRA, LAMP1, PPP1R9B, MCL1,
VARS1, EHBP1L1, TMEM259, SLC16A3, ATRAID, PRPF19, RPS6KA4, POLE, RTL8C, CNOT1, FURIN, NIBAN2, MSN, HNRNPAB, UBTF, SF1, TAF15, SART1, LINC00674, STAT6, TKT, PKM, EP300, PLXNB2, ATP1A1,
MAGED1, SLC4A2, MPV17, VDAC3, ATP11A, GTF3C1, FOSL2, MAGED2, ATAD3A, STMN1, ACTN1, SYNJ2BP-COX16, FAM110B, AKT1, SRP14, CENPS, SARAF, PDE6D, NOL4, PRPF8, MPRIP, ARAP1, MTA2, RNF169, PATL1,
CSNK1G2, ZMIZ2, CPSF7, SSRP1, XPO6, CIBAR1, PITPNM1, SLC25A4, NBEAL2, NDUFB11, LEPROTL1, ABL1, MAFG, GRK2, TAF7, SNAPIN, SFPQ, MAFK, ATP6V0E2, IRAK1, TUSC3, SGCB, ARL3, CUEDC2, SMG5,
DHX38, LRP10, ARFGAP1, NDUFS4, CDK12, URB1, VBP1, DDX42, TMEM126A, FUNDC2, SLC7A1, HSBP1, SF3A1, ARHGDIA, BSCL2, ACTR2, COMMD1, COX7A2L, DLST, JPT1, TFE3, SAP18, BAZ2A, ZC2HC1A, COMMD10

Transcription factor: ZNF32 (zinc finger protein 32)
